microRNA set: positive regulation of histone H4-K16 acetylation (GO:2000620)
Species: Homo sapiens
Database: miEAA, GO Annotations indirect mature

microRNAs (28):
hsa-miR-26a-5p, hsa-miR-192-5p, hsa-miR-125a-3p, hsa-miR-15a-5p, hsa-miR-10b-5p, hsa-miR-212-3p, hsa-miR-186-5p, hsa-miR-193b-3p, hsa-miR-6872-3p, hsa-miR-335-5p, hsa-miR-484, hsa-miR-4465, hsa-miR-498-5p, hsa-miR-215-5p, hsa-miR-483-3p, hsa-miR-4726-3p, hsa-miR-21-5p, hsa-miR-99b-3p, hsa-miR-16-5p, hsa-miR-146a-5p, hsa-miR-24-3p, hsa-miR-26b-5p, hsa-miR-20b-5p, hsa-miR-181a-5p, hsa-miR-34a-5p,
hsa-miR-222-3p, hsa-miR-1297, hsa-miR-218-5p
